adrenal gland
Homo sapiens, Harmonizome dataset TISSUES Experimental Tissue Protein Expression Evidence Scores

Either of a pair of complex endocrine organs near the anterior medial border of the kidney consisting of a mesodermal cortex that produces glucocorticoid, mineralocorticoid, and androgenic hormones and an ectodermal medulla that produces epinephrine and norepinephrine. (BRENDA Tissue and Enzyme Source Ontology, BTO_0000047)

Set type: tissue
Association: protein-tissue associations by integrating evidence from experimental studies
Measurement: association by data aggregation

Genes (579):
ZNF592, GPI, HSPG2, AHNAK, NCF1, COL12A1, SPTBN2, SPTBN4, DDI1, AHNAK2, NHERF4, NRIP1, MACF1, MDGA1, FASN, FLNB, FLNA, LRPPRC, TNXA, TNXB, MT-ATP8, FUS, LAMA5, LAMA3, SLF2,
KTN1, GCN1, COPA, STAR, SNRNP200, IRF7, CHGB, EIF3A, BCL9L, PRPF8, CLU, CYP17A1, RNF17, AOX1, NUCLEOLIN, NPM1, SPTB, TOMM20, CLTC, ATP11A, TPT1, EEF1A1, VCL, CYP11B1, B2M,
KRT28, TGIF2LX, CAPNS1, MDH1, SARAF, TGIF2LY, PZP, CD9, MATR3, SQSTM1, ALB, LAMC1, PDZD9, FDXR, FDX1, RAMAC, SCARB1, HADHA, KRT26, KRT27, SEPTIN4, IFITM3, PDIA4, PDIA2, RPS15A,
IDH1, GCDH, PLIN2, JUND, DDB1, CHAMP1, HUWE1, PFDN5, RPL41, KRT24, QRICH1, KRT25, SRP14, AKAP12, YARS1, SCG2, SLC25A3, RTN4, ACTG1, DNAJA1, C1QB, SREBF1, CD74, PPP2R3C, ETFA,
PNRC1, GAPDH, VARS1, MGARP, EIF4G2, ZNF518B, RPL38, RPL39, RPL36, RPL34, ISCU, CD63, LGALS1, ZFAND5, HSP90B1, GNAS, UBE2B, C1S, C1R, HBB, EIF1, S100A6, LUM, RPS3A, KIF23,
CFAP100, MDM2, RPL35, RPL32, RPL30, CNN3, RPL13A, FADS2, HEXIM1, CHGA, SCAF8, HSD3B1, HSD3B2, EPHX1, RPLP2, RPLP1, RPLP0, ATP5MK, HBA1, NUP210L, ADH1B, RPL27A, ATF4, SDF4, CTNNAL1,
BSG, TSC22D1, TSC22D3, PPP1R8, IARS1, ALYREF, YWHAZ, ASPH, TOB1, ATP1B3, ATP1B1, SNX3, HADHB, TRAP1, HNRNPA2B1, NFKBIA, DDX17, DAD1, SOAT1, DLK1, PCCB, PCCA, RNF187, CST3, ATP6V1G1,
TBC1D1, RPS27A, LAMA2, C1QA, BST2, C5, C7, PCBP2, PCBP1, ALDOA, MYOF, ATP5PB, GABARAPL2, PSME1, GSN, PABPC1, CYB5B, MRPL33, ELOB, POR, PPM1G, C3, SERPING1, DSTN, HSP90AA1,
RPL23, COMMD6, HIP1R, GTF2I, NOMO2, NOMO3, SF3B1, DUSP1, RBL1, ACTA2, PDS5B, CYP21A2, GPX3, GPX4, SND1, RPL26, RPL27, HSPA9, HSPA8, HNRNPDL, ZNF609, RPS4X, USP48, RPS6, RPS5,
RPS3, RPS2, RPS9, RPS8, RPL29, RPL28, RPL24, RPL10A, LDHA, TENT4A, COX7C, RPS13, RPS12, RPS11, RPS17, RPS16, RPS15, RPS14, RPS19, RPS18, EIF4A1, EIF4A2, RAB11A, MRFAP1, RBBP7,
MTHFD1, LDHB, CFL1, COX4I1, ATP6V0E1, RETSAT, GJA1, NDRG2, NDRG4, SRSF5, SRSF6, GUK1, NDUFS5, GASK1B, HINT1, EEF2, RDX, DHCR24, PARK7, RPL10, RPL11, RPL13, RPL18, RPL19, MORF4L2,
SAT1, SAT2, CYP11A1, PPP2R1A, NDUFC2, SF3A1, GREB1, TBX3, A2M, RPL15, CDK9, VIM, AP2M1, CSDE1, ARF1, ARF4, RAB11FIP3, CD46, COL6A3, CYB561A3, TMSB4XP8, HSP90AB1, RPS26P6, SGK1, MIR1244-1,
VAT1, FAU, UBTF, SOD1, SERPINA5, COX6C, RPS26, RPS24, RPS25, RPS23, RPS20, RPS21, RPS28, RPS29, TMBIM6, GLG1, TMSB4X, HSD17B4, VWA8, SOD2, COPS5, ZNF331, CIMIP2B, DYNLL1, EGR1,
COL6A1, SNCG, DNPEP, PHF3, RPL37A, AP2B1, OCIAD1, FOS, KIAA0753, AKR1B1, PEBP1, SNURF, SSR2, RPL6, RPL4, RPL5, RPL3, ACO2, RPL7, ACO1, ITM2B, DNAJC13, EDF1, ECH1, LAPTM4A,
CXCR4, MAT2A, RACK1, RPL9, RPL8, SSR4, APOC1, PGK1, CKAP5, HNRNPK, HNRNPM, HNRNPC, CD55, CD59, GAR1, EEA1, SERINC1, SULT2A1, OAZ1, EEF1D, FTH1, IGF2R, LAMB2, LAMB4, MGP,
TIMP1, FTL, ACACA, BACC1, SPATA17, BEX3, ACTN4, SPTA1, PC, TPD52L1, TUBA1B, TUBA1A, RPL17P9, GHITM, CALM2, CALM1, RPL36AL, TAGLN, PDK4, ATP5F1C, NPC2, BTG2, PSMB4, VPS13C, COL14A1,
SELENOF, ENO1, MCL1, SORBS2, ALDH3A2, CALR, CYTH4, PENK, CHCHD2, RPL7A, NUDC, GSTA4, GSTA1, CNBP, YWHAE, RPSA2, PPIB, PPIA, TH, TF, HNRNPL, ABCB1, GLUL, UBA1, PAM,
DCN, TLE5, RGS5, RGS2, MARCHF10, COX7A2L, STIP1, UBA52, HSPD1, TPI1, CTSA, CTSB, CTSD, WASHC5, GOLGB1, S100A10, H3-4, CHCHD2P9, DNAJB1, AMDHD2, ANXA5, ANXA6, PYGB, ALKAL2, RPL35A,
UCHL1, RARRES2, RAB7A, HNRNPH1, ZFP36, COPB1, TMEM87A, EIF3E, EIF3M, MMUT, ALDH2, PARP4, CD81, ARL6IP1, LONP1, PRKAR1A, EVC, UQCRQ, UQCRB, BTF3, GSTP1, TOMM6, TOMM7, EIF3L, APOA5,
SPARC, CIRBP, RPL31, NR4A1, NDUFB4, NDUFB2, NDUFB1, UGGT1, P4HB, GABARAP, RAD50, MYL6, MYL9, ATP5MC2, TCEAL4, CAND1, ATP1A1, RPL37, RNASE1, DBH, PRDX6, PRDX5, PRDX3, PRDX2, PRDX1,
ADAMTS13, ALDH1A1, RBP1, RHOB, RHOA, HSPE1, RBFOX2, PITRM1, RNASEK, VCP, UBL5, ATP5F1A, LMNA, KRT4, APOE, ALAS1, LGALS3BP, ACADVL, LMNB2, MRPS22, P2RX7, ATP5PF, ATP5ME, ATP5PD, ME2,
ATP5F1B, H3-3A, PEG10, MT2A, HDAC2, CEBPB, TM7SF2, CERS2, ZC3H18, DHX9, PSAP, CCN3, APP, IGFBP7, IGFBP5, TXNIP, AP2A1, SRRM2, SLC40A1, CPE, KRT12, CANX, TBCA, SKP1, RGN,
TIMP3, TIMP2, DDX5, HLA-C, SCPEP1, ATP5MF, ACTB, NAE1, UBB, UBC, DAZAP2, NAP1L1, MYL12A, CMTM2, NDUFA11, HSPB1, ALAD, HDLBP, ARFGEF2, KARS1, TMEM59, ACLY, MGST3, MGST1, VAPA,
CREM, TMSB10, MYL12B, PKM
